Organism: Drosophila melanogaster
Source: FlyEnrichr library GO Biological Process 2018
Set type: genes annotated to a Gene Ontology biological process

Genes (13):
- Cln3 (Cln3)
- cm (carmine)
- dor (deep orange)
- g (garnet)
- Hs3st-B (Heparan sulfate 3-O sulfotransferase-B)
- Mitf (mitf)
- or (orange)
- Rab14 (Rab14)
- rb (ruby)
- spin (spinster)
- TER94 (Transitional endoplasmic reticulum 94)
- Vps11 (Vacuolar protein sorting 11)
- wash (washout)

Set: lysosome organization (GO:0007040)
